Organism: Mus musculus
Source: Enrichr library MGI Mammalian Phenotype Level 4 2024
Set type: genes associated with a phenotype
Resource: http://www.informatics.jax.org/

Genes (9):
Ivns1abp, Sting1, Cd47, Nf1, Ighmbp2, Dnm1l, E2f3, Foxp3, Mgrn1

Gene list: Pleural Effusion MP:0010334
